Organism: Homo sapiens
Source: DisGeNET, all sources
Class: Congenital Abnormality

Score 0.1 to 0.3 (9):
CHKB, FKTN, ITGA7, LMNA, LARGE1, POMT1, B4GAT1, POMGNT1, FKRP

Score below 0.1, mostly text-mined (1):
MTM1

Disease: Myotubular (centronuclear) myopathy
UMLS: C2875316
